# premature mitotic spindle elongation

Organism: Schizosaccharomyces pombe
Source: PomBase single-locus phenotype annotations

A cellular process phenotype in which mitotic spindle elongation begins earlier than normal.

Genes whose perturbation gives this phenotype (1):
- dis1 (TOG/XMAP215 microtubule plus end tracking polymerase Dis1): dis1- (unknown, Not assayed or wild type, microscopy) PMID:9802907

Identifier: FYPO:0005417
Synonyms: advanced mitotic spindle elongation
Parent terms: is a abnormal mitotic spindle elongation
